Gene list: Fetal Development-L2-Adrenal-Myeloid Cells
Species: Homo sapiens
Database: Enrichr library Azimuth 2023
Set type: marker genes of a cell type
Resource: https://azimuth.hubmapconsortium.org/

Genes (9):
C1QB STAR AOAH DHCR24 SULT2A1 C1QC CYP17A1 CYP21A2 DLK1
